microRNA set: Nuclear Pore Complex (NPC) Disassembly
Species: Homo sapiens
Database: miEAA, miRPathDB Reactome mature

microRNAs (15):
hsa-let-7b-5p, hsa-miR-125b-5p, hsa-miR-15b-5p, hsa-miR-30a-3p, hsa-miR-3161, hsa-miR-34a-3p, hsa-miR-376a-2-5p, hsa-miR-423-3p, hsa-miR-4312, hsa-miR-4475, hsa-miR-5007-5p, hsa-miR-635, hsa-miR-6508-5p, hsa-miR-652-3p, hsa-miR-8067
